Ikbkb (inhibitor of kappaB kinase beta)
Mus musculus, RegNetwork

Targets (85):
Ager, Akt1, Akt2, Akt3, Bcl10, Birc2, Btk, Btrc, Bzw2, Card11, Casp8, Cd40, Chuk, Cited2, Ctnna1, Diablo, Erc1, Gmppb, Gsta3, Gtf2e2, Htra2, Ikbkb, Ikbkg, Irak1, Irak2,
Irak3, Irak4, Irf7, Irs1, Irs2, Irs3, Irs4, Keap1, Map3k1, Map3k14, Map3k3, Map3k7, Map3k8, Mavs, Nagk, Nfkb1, Nfkb2, Nfkbia, Nfkbib, Nfkbie, Ngf, Ngfr, Nkx3-2, Nlrc5, Nme2,
Optn, Pdpk1, Peli1, Ppp2r1a, Prkcq, Rack1, Rbck1, Reg1, Rela, Relb, Rigi, Ripk1, Rnf31, Sdc3, Snap23, Snx1, Sqstm1, Tab1, Tab2, Tab3, Ticam1, Tlr3, Tnf, Tnfrsf1a, Tradd,
Traf1, Traf2, Traf3, Traf5, Traf6, Trp53, Tsc1, Ube2n, Utp3, Zbp1
